Calcimycin BOSS
Homo sapiens, Enrichr library DSigDB

Set type: genes related to a drug: targets, kinase assay hits, perturbation signatures and literature links
Resource: http://tanlab.ucdenver.edu/DSigDB/DSigDBv1.0/

Genes (37):
ABCA1 ADCY8 ALOX5 ATP8A2 AURKB CASP1 CASP3 CHUK CSF2 DDR2 EDN1 EHMT2 EPHB2 F9 IL13 IL1B IL4 IL6 INS IRF6 KRIT1 MAPK3 MITF MMEL1 OPTN
POLD4 PRDX2 PRRT2 PTGS1 RHO RNASEH2A SLC25A20 SPARC STK33 TNF TSLP WDTC1
